Organism: Homo sapiens
Source: ScType database
Tissue: Adrenal

Expressed markers (15):
- HHIP (hedgehog interacting protein)
- MGP (matrix Gla protein)
- MIR1245A (microRNA 1245a)
- NPY5R (neuropeptide Y receptor Y5)
- OSR1 (odd-skipped related transcription factor 1)
- PRELP (proline and arginine rich end leucine rich repeat protein)
- RP11-142A23.1
- RP11-254F19.2
- RP11-494K3.2
- RP11-60A8.1
- RP11-752L20.5
- RP11-758M4.4
- RP11-867G23.13
- SULT1E1 (sulfotransferase family 1E member 1)
- TWIST2 (twist family bHLH transcription factor 2)

Cell type: Stromal cells, Adrenal
